microRNA set: regulation of lung blood pressure (GO:0014916)
Species: Mus musculus
Database: miEAA, GO Annotations indirect mature

microRNAs (6):
- mmu-miR-106a-5p
- mmu-miR-17-5p
- mmu-miR-181b-5p
- mmu-miR-20a-5p
- mmu-miR-370-3p
- mmu-miR-93-5p
